Organism: Mus musculus
Source: Enrichr library MGI Mammalian Phenotype Level 4 2024
Set type: genes associated with a phenotype
Resource: http://www.informatics.jax.org/

Genes (82):
Acvr2b, Agtr1a, Agtr2, Arih2, Atp8b1, B9d1, Bcl2, Bicc1, Bmp10, Bmp4, Bmp7, Btbd17, C3ar1, Cc2d2a, Ccdc39, Ces1g, Cmpk1, Cntrl, Crb3, Cxcr4, Cys1, Dctn5, Dnah11, Dnal1, Dnm2,
Dspp, Efna5, Ephb4, Exosc3, Fam72a, Fmn1, Glis3, Glyr1, Gpa33, Grip1, H3-3A, Hmx2, Ift88, Inpp5e, Klrb1, Krt2, Lama5, Lgr4, Lin7c, Ltbp1, Mapk7, Mapt, Mitf, Mks1, Mtss1,
Myoz1, Nacc1, Nek1, Nek8, Nelfa, Nphp3, Nucb1, Pccb, Pdcd6ip, Plekha8, Ppil1, Pkd1, Pkd2, Ptgis, Qrich1, Rabgap1, Rnd3, Robo1, Sclt1, Sdccag8, Slc3a1, Slc9a1, Slit2, Tdrp, Tmem216,
Tmem67, Ttbk2, Ttc21b, Tulp3, Wars1, Wwtr1, Zdhhc5

Set: Polycystic Kidney MP:0008528
